Organism: Mus musculus
Source: Enrichr library MGI Mammalian Phenotype 2017
Set type: genes associated with a phenotype

Genes (41):
Aldh1a2 Amn Cdx2 Cnot9 Csk Cyp26a1 Dact1 Dad1 Dlg3 Dll1 Dnm1l Fgfr1 Foxb1 Gdf11 Hira Itga5 Kdm6a Kif3a Lfng Mib1 Mpi Ncstn Nr6a1 Numb Paxip1
Poglut1 Psen1 Ptpn11 Rad51d Rdh10 Ripply2 Rnaseh2b Ror2 Smad1 Sp8 Supt20 Tcf15 THUMPD3-AS1 Tmed2 Wnt3a Zic3

Set: MP:0004073 caudal body truncation
